Alpha-Tocopherol
Homo sapiens, Harmonizome dataset HMDB Metabolites of Enzymes

Link: http://www.hmdb.ca/metabolites/HMDB01893
Set type: metabolite
Association: protein-metabolite associations by manual literature curation
Measurement: association by literature curation

Genes (19):
- ALOX5 (arachidonate 5-lipoxygenase)
- DGKA (diacylglycerol kinase alpha)
- GCLC (glutamate-cysteine ligase catalytic subunit)
- GSTA2 (glutathione S-transferase alpha 2)
- GSTM3 (glutathione S-transferase mu 3)
- GSTO1 (glutathione S-transferase omega 1)
- GSTP1 (glutathione S-transferase pi 1)
- HMOX1 (heme oxygenase 1)
- NQO1 (NAD(P)H quinone dehydrogenase 1)
- NR1I2 (nuclear receptor subfamily 1 group I member 2)
- PPP2CA (protein phosphatase 2 catalytic subunit alpha)
- PPP2CB (protein phosphatase 2 catalytic subunit beta)
- PRKCA (protein kinase C alpha)
- PRKCB (protein kinase C beta)
- SEC14L3 (SEC14 like lipid binding 3)
- SEC14L4 (SEC14 like lipid binding 4)
- SOD1 (superoxide dismutase 1)
- SPTLC1 (serine palmitoyltransferase long chain base subunit 1)
- TTPA (alpha tocopherol transfer protein)
